Cell type: Neutrophils, Lung
Species: Mus musculus
Database: singleCellBase
Papers: High-dimensional analysis reveals a pathogenic role of inflammatory monocytes in experimental diffuse alveolar hemorrhage | Lung Single-Cell Signaling Interaction Map Reveals Basophil Role in Macrophage Imprinting | Locally instructed CXCR4 neutrophils trigger environment-driven allergic asthma through the release of neutrophil extracellular traps | Collagen-producing lung cell atlas identifies multiple subsets with distinct localization and relevance to fibrosis | MYC Drives Temporal Evolution of Small Cell Lung Cancer Subtypes by Reprogramming Neuroendocrine Fate
Tissue: Lung

Markers, PMID 31391335 (2):
- Itpr2 (inositol 1,4,5-triphosphate receptor 2)
- Slc31a2 (solute carrier family 31, member 2)

Markers, PMID 31391335 (2):
Cxcr2, Retnlg

Markers, PMID 30318149 (1):
Retnlg

Markers, PMID 31591573 (4):
- Csf3r (colony stimulating factor 3 receptor)
- S100a8 (S100 calcium binding protein A8 (calgranulin A))
- S100a9 (S100 calcium binding protein A9 (calgranulin B))
- Ptprc (protein tyrosine phosphatase receptor type C)

Markers, PMID 32317643 (1):
- Ly6g (lymphocyte antigen 6 family member G)

Markers, PMID 32473656 (12):
- Adgre1 (adhesion G protein-coupled receptor E1)
- Csf3r (colony stimulating factor 3 receptor)
- Cxcr2 (C-X-C motif chemokine receptor 2)
- Il1rn (interleukin 1 receptor antagonist)
- Itgam (integrin alpha M)
- Ly6g (lymphocyte antigen 6 family member G)
- Mmp8 (matrix metallopeptidase 8)
- Mmp9 (matrix metallopeptidase 9)
- Mpo (myeloperoxidase)
- S100a8 (S100 calcium binding protein A8 (calgranulin A))
- S100a9 (S100 calcium binding protein A9 (calgranulin B))
- Siglecf (sialic acid binding Ig-like lectin F)

Markers, PMID 32855420 (1):
- Ly6g (lymphocyte antigen 6 family member G)

Markers, PMID 33357452 (2):
- Cxcr2 (C-X-C motif chemokine receptor 2)
- S100a9 (S100 calcium binding protein A9 (calgranulin B))
